cardiolipin phospholipase D activity
Canis lupus familiaris, Gene Ontology annotations

Catalysis of the reaction: a cardiolipin + H2O = a 1,2-diacyl-sn-glycero-3-phospho-(1'-sn-glycerol) + a 1,2-diacyl-sn-glycero-3-phosphate + H(+).

Identifier: GO:0035755
Parent terms: is a D-type glycerophospholipase activity
Aspect: molecular function
Evidence codes: IBA biological aspect of ancestor; IEA electronic annotation; ISS sequence or structural similarity

Genes annotated directly (1):
- PLD6 (phospholipase D family member 6): enables, IBA; IEA; ISS
